Organism: Rattus norvegicus
Source: Rat Genome Database disease ontology annotations
Evidence codes: ISO sequence orthology

Genes annotated directly (34):
- Myo7a (myosin VIIA): ISO from ClinVar PMID:15606003
- Myh14 (myosin heavy chain 14): ISO from ClinVar PMID:24033266
- Dtna (dystrobrevin, alpha): ISO from ClinVar PMID:25305078
- Aqp4 (aquaporin 4): ISO PMID:20461409 | susceptibility, ISO PMID:21063116
- Tnfrsf1b (TNF receptor superfamily member 1B): ISO from ClinVar PMID:30311386
- Hspa1a (heat shock protein family A (Hsp70) member 1A): susceptibility, ISO PMID:19241595
- Manba (mannosidase beta): ISO from ClinVar PMID:18980795
- Cdh23 (cadherin-related 23): ISO from ClinVar PMID:25741868
- Tlr9 (toll-like receptor 9): ISO from ClinVar PMID:30311386
- Myo6 (myosin VI): ISO from ClinVar PMID:24033266
- Col4a4 (collagen type IV alpha 4 chain): ISO from ClinVar PMID:12028435
- RT1-CE13 (RT1 class I, locus CE13): ISO PMID:12542204
- Otop2 (otopetrin 2): ISO from ClinVar PMID:30311386
- Lrba (LPS responsive beige-like anchor protein): ISO from ClinVar PMID:28492532
- Fas (Fas cell surface death receptor): ISO from ClinVar PMID:25741868
- Timcc (TIM double twin CX3C motif chaperone): ISO from ClinVar PMID:25305078
- Otogl (otogelin-like): ISO from ClinVar PMID:25741868
- Shroom2 (shroom family member 2): ISO from ClinVar PMID:25741868
- Hspa1b (heat shock protein family A (Hsp70) member 1B): susceptibility, ISO PMID:19241595
- Adgrv1 (adhesion G protein-coupled receptor V1): ISO from ClinVar PMID:24033266
- Ush1c (USH1 protein network component harmonin): ISO from ClinVar PMID:12136232
- Myh3 (myosin heavy chain 3): ISO from ClinVar PMID:16642020
- Arhgef28 (Rho guanine nucleotide exchange factor 28): ISO from ClinVar PMID:25741868
- Cpap (centrosome assembly and centriole elongation protein): ISO from ClinVar PMID:25741868
- Lyst (lysosomal trafficking regulator): ISO from ClinVar PMID:25741868
- Epha2 (Eph receptor A2): ISO from ClinVar PMID:28492532
- Ank2 (ankyrin 2): ISO from ClinVar PMID:25741868
- Ptpn22 (protein tyrosine phosphatase, non-receptor type 22): ISO PMID:19780033
- Lrp4 (LDL receptor related protein 4): ISO from ClinVar PMID:25741868
- Triobp (TRIO and F-actin binding protein): ISO from ClinVar PMID:35802133
- Mthfr (methylenetetrahydrofolate reductase): susceptibility, ISO PMID:23484733
- RT1-Db1 (RT1 class II, locus Db1): susceptibility, ISO PMID:12542204
- Acan (aggrecan): ISO from ClinVar PMID:25419514
- Col11a1 (collagen type XI alpha 1 chain): ISO from ClinVar PMID:25741868

Genes annotated directly: ISO from ClinVar (18):
Agl, Cacna1d, Cad, Clec16a, Eps8l2, Fscn2, Fto, Kif1b, Mpdz, Mybbp1a, Myo1c, Ptpn13, Rabl6, Spag17, Synj2, Tenm3, Thada, Tnc

Disease: Meniere's disease
A vestibular disease characterized by vertigo, low-pitched tinnitus and hearing loss.
Identifier: DOID:9849
Synonyms: auditory vertigo; auditory vertigos; Aural Vertigo; Meniere's Syndrome; Meniere disease; Menieres Disease
Parent terms: is a endolymphatic hydrops
